beta-1,4-mannosylglycoprotein 4-beta-N-acetylglucosaminyltransferase activity
Mus musculus, Gene Ontology annotations

Catalysis of the reaction: UDP-N-acetyl-D-glucosamine + beta-D-mannosyl-R = UDP + 4-(N-acetyl-beta-D-glucosaminyl)-beta-D-mannosyl-R.

Identifier: GO:0003830
Parent terms: is a acetylglucosaminyltransferase activity; is a catalytic activity, acting on a glycoprotein
Aspect: molecular function
Evidence codes: IEA electronic annotation; IMP mutant phenotype; ISO sequence orthology; ISS sequence or structural similarity

Genes annotated directly (1):
- Mgat3 (mannoside acetylglucosaminyltransferase 3): enables, IMP PMID:25592972; IMP PMID:26467158; IEA; ISS; 1 more
